Set: ABarpp(WBbt:0006046)
Species: Caenorhabditis elegans
Database: WormEnrichr library Anatomic Associations WormBase 2018
Set type: genes associated with an anatomical structure

Genes (20):
- egl-18 (Putative transcription factor egl-18)
- ceh-16 (Homeobox protein engrailed-like ceh-16)
- ceh-13 (Homeobox protein ceh-13)
- ref-1 (Regulator of fusion ref-1)
- plp-1 (Transcriptional activator plp-1)
- nhr-2 (Nuclear hormone receptor family member nhr-2)
- mrg-1 (Mortality factor related protein 1)
- mes-3 (Polycomb protein mes-3)
- ceh-43 (Homeobox domain-containing protein;Homeobox protein ceh-43)
- elt-6 (Transcription factor elt-6)
- inx-3 (Innexin-3)
- tbx-9 (T-box transcription factor tbx-9)
- sdz-36 (SKN-1 Dependent Zygotic transcript)
- sun-1 (Sun domain-containing protein 1)
- sdz-33 (F-box associated domain-containing protein sdz-33)
- scc-1 (Sister chromatid cohesion protein 1)
- unc-40 (Netrin receptor unc-40)
- sdz-4 (F-box domain-containing protein)
- cnd-1 (Neurogenic differentiation factor 1)
- tbx-8 (T-box transcription factor tbx-8)
